TG(18:0/18:2(9Z,12Z)/20:3n6)
Homo sapiens, Harmonizome dataset HMDB Metabolites of Enzymes

Link: http://www.hmdb.ca/metabolites/HMDB45088
Set type: metabolite
Association: protein-metabolite associations by manual literature curation
Measurement: association by literature curation

Genes (34):
APOA1, APOA4, APOA5, APOB, APOC3, APOE, CD36, CEL, CES1, CETP, CPT1A, CPT1B, CPT2, DGAT1, DGAT2, LIPA, LIPC, LIPE, LIPF, LIPG, LPL, MGLL, MOGAT1, MOGAT2, MOGAT3,
MTTP, P4HB, PLB1, PNLIP, PNLIPRP1, PNLIPRP2, PNPLA3, PNPLA4, SLC27A1
